Gene list: GOBP_REGULATION_OF_HOMOTYPIC_CELL_CELL_ADHESION
Species: Mus musculus
Database: MSigDB 2026.2.Mm, GO biological process
Description: regulation of homotypic cell-cell adhesion
Exact source: GO:0034110

Members (42):
- Adamts18 (ADAM metallopeptidase with thrombospondin type 1 motif 18)
- Adgrg1 (adhesion G protein-coupled receptor G1)
- Alox12 (arachidonate 12-lipoxygenase)
- Ank3 (ankyrin 3, epithelial)
- C1qtnf1 (C1q and tumor necrosis factor related protein 1)
- Ccl5 (C-C motif chemokine ligand 5)
- Ccm2l (cerebral cavernous malformation 2-like)
- Cd24a (CD24a antigen)
- Cd9 (CD9 antigen)
- Ceacam1 (CEA cell adhesion molecule 1)
- Cela2a (chymotrypsin-like elastase family, member 2A)
- Ctnnb1 (catenin beta 1)
- Ctsg (cathepsin G)
- Emilin1 (elastin microfibril interfacer 1)
- Emilin2 (elastin microfibril interfacer 2)
- F11r (F11 receptor)
- Htr2a (5-hydroxytryptamine (serotonin) receptor 2A)
- Il6 (interleukin 6)
- Il6ra (interleukin 6 receptor, alpha)
- Jak1 (Janus kinase 1)
- Jak2 (Janus kinase 2)
- Lgals1 (lectin, galactose binding, soluble 1)
- Lyn (Lyn proto-oncogene, Src family tyrosine kinase)
- Map2k1 (mitogen-activated protein kinase kinase 1)
- Mfsd2b (MFSD2 lysolipid transporter B, sphingolipid)
- Mmrn1 (multimerin 1)
- Pdpn (podoplanin)
- Plaur (plasminogen activator, urokinase receptor)
- Plpp3 (phospholipid phosphatase 3)
- Prkca (protein kinase C, alpha)
- Prkcd (protein kinase C, delta)
- Prkcq (protein kinase C, theta)
- Prkg1 (protein kinase, cGMP-dependent, type I)
- Serpine2 (serine (or cysteine) peptidase inhibitor, clade E, member 2)
- Sh2b3 (SH2B adaptor protein 3)
- Syk (spleen tyrosine kinase)
- Tmx1 (thioredoxin-related transmembrane protein 1)
- Tnfsf11 (tumor necrosis factor (ligand) superfamily, member 11)
- Ubash3b (ubiquitin associated and SH3 domain containing, B)
- Vps33b (vacuolar protein sorting 33B)
- Vwf (Von Willebrand factor)
- Zfp703 (zinc finger protein 703)
